cardiac chamber formation
Danio rerio, FishEnrichr library Phenotype GeneRIF Predicted zscore

Set type: genes predicted for the term from their co-expression with genes already linked to it

Genes (88):
- actc2 (actin, alpha, cardiac muscle 2)
- alcama (activated leukocyte cell adhesion molecule a)
- ascl1a (achaete-scute family bHLH transcription factor 1a)
- ascl1b (achaete-scute family bHLH transcription factor 1b)
- asic4b (acid sensing ion channel subunit family member 4b)
- avpr1aa (arginine vasopressin receptor 1Aa)
- bhlhe22 (basic helix-loop-helix family, member e22)
- bmp10 (bone morphogenetic protein 10)
- cdh2 (cadherin 2, type 1, N-cadherin (neuronal))
- cdkn1ca (cyclin dependent kinase inhibitor 1Ca)
- cdon (cell adhesion associated, oncogene regulated)
- cmlc1 (cardiac myosin light chain-1)
- col18a1a (collagen type XVIII alpha 1 chain a)
- col4a6 (collagen, type IV, alpha 6)
- dbx1b (developing brain homeobox 1b)
- dla (deltaA)
- dtnba (dystrobrevin, beta a)
- ebf3a (EBF transcription factor 3a)
- ednraa (endothelin receptor type Aa)
- en2a (engrailed homeobox 2a)
- epha4a (eph receptor A4a)
- ewsr1a (EWS RNA binding protein 1a)
- fezf2 (FEZ family zinc finger 2)
- fgf3 (fibroblast growth factor 3)
- fgfr2 (fibroblast growth factor receptor 2)
- flncb (filamin C, gamma b (actin binding protein 280))
- foxc1a (forkhead box C1a)
- fus (FUS DNA/RNA binding protein)
- gas6 (growth arrest specific 6)
- gata4 (GATA binding protein 4)
- gata5 (GATA binding protein 5)
- gbx2 (gastrulation brain homeobox 2)
- gnrh3 (gonadotropin-releasing hormone 3)
- gpib (glucose-6-phosphate isomerase b)
- gsk3ba (glycogen synthase kinase 3 beta, genome duplicate a)
- hoxd4a (homeobox D4a)
- hspb11 (heat shock protein, alpha-crystallin-related, b11)
- hspb7 (heat shock protein family B (small) member 7)
- irx4a (iroquois homeobox 4a)
- isl2a (ISL LIM homeobox 2a)
- jam3b (junctional adhesion molecule 3b)
- kcnh6a (potassium voltage-gated channel subfamily H member 6a)
- lfng (LFNG O-fucosylpeptide 3-beta-N-acetylglucosaminyltransferase)
- lrrc39 (leucine rich repeat containing 39)
- mcamb (melanoma cell adhesion molecule b)
- mef2ca (myocyte enhancer factor 2ca)
- meis1b (Meis homeobox 1 b)
- msrb3 (methionine sulfoxide reductase B3)
- mustn1b (musculoskeletal, embryonic nuclear protein 1b)
- myh10 (myosin, heavy chain 10, non-muscle)
- mylk3 (myosin light chain kinase 3)
- myo18ab (myosin XVIIIA b)
- neurog1 (neurogenin 1)
- nkx2-5 (NK2 homeobox 5)
- nppa (natriuretic peptide A)
- nppb (natriuretic peptide B)
- nr2f2 (nuclear receptor subfamily 2, group F, member 2)
- ntn1b (netrin 1b)
- otpb (orthopedia homeobox b)
- pax6b (paired box 6b)
- pitx3 (paired-like homeodomain 3)
- plod1a (procollagen-lysine, 2-oxoglutarate 5-dioxygenase 1a)
- popdc2 (popeye domain cAMP effector 2)
- pou3f2b (POU class 3 homeobox 2b)
- ppp2r3a (protein phosphatase 2, regulatory subunit B'', alpha)
- prdm12b (PR domain containing 12b)
- rbm24a (RNA binding motif protein 24a)
- rnf207b (ring finger protein 207b)
- rock2a (rho-associated, coiled-coil containing protein kinase 2a)
- rpl36 (ribosomal protein L36)
- six3b (SIX homeobox 3b)
- slit3 (slit homolog 3 (Drosophila))
- smad1 (SMAD family member 1)
- smyd1b (SET and MYND domain containing 1b)
- srgap2 (SLIT-ROBO Rho GTPase activating protein 2)
- styxl2 (serine/threonine/tyrosine interacting like 2)
- tbx20 (T-box transcription factor 20)
- tbx2a (T-box transcription factor 2a)
- tbx5a (T-box transcription factor 5a)
- tfap2a (transcription factor AP-2 alpha)
- tgfb2 (transforming growth factor, beta 2)
- tmem88a (transmembrane protein 88 a)
- tnnt2a (troponin T type 2a (cardiac))
- tox (thymocyte selection-associated high mobility group box)
- trim63a (tripartite motif containing 63a)
- unc45b (unc-45 myosin chaperone B)
- vdac2 (voltage-dependent anion channel 2)
- zeb1b (zinc finger E-box binding homeobox 1b)
